microRNA set: negative regulation of autophagy (GO:0010507)
Species: Homo sapiens
Database: miEAA, GO Annotations indirect mature

microRNAs (895):
hsa-miR-3160-3p, hsa-miR-6860, hsa-miR-6871-3p, hsa-miR-7-5p, hsa-miR-8063, hsa-miR-8485, hsa-miR-6890-3p, hsa-miR-378i, hsa-miR-3189-5p, hsa-miR-4784, hsa-miR-519d-3p, hsa-miR-208b-3p, hsa-miR-3187-3p, hsa-miR-4741, hsa-miR-543, hsa-miR-96-3p, hsa-miR-624-3p, hsa-miR-6893-5p, hsa-miR-6783-3p, hsa-miR-4501, hsa-miR-224-5p, hsa-miR-3156-5p, hsa-miR-563, hsa-miR-5681a, hsa-miR-2276-3p,
hsa-miR-4505, hsa-miR-1178-3p, hsa-miR-331-3p, hsa-miR-7106-5p, hsa-miR-522-3p, hsa-miR-4760-3p, hsa-miR-656-3p, hsa-miR-1303, hsa-miR-6848-3p, hsa-miR-7151-3p, hsa-miR-548am-5p, hsa-miR-7156-5p, hsa-miR-637, hsa-miR-4790-3p, hsa-miR-1207-5p, hsa-miR-5193, hsa-miR-7159-3p, hsa-miR-15a-3p, hsa-miR-7111-5p, hsa-miR-135a-5p, hsa-miR-3190-3p, hsa-miR-34c-5p, hsa-miR-548ak, hsa-miR-3646, hsa-miR-133a-3p,
hsa-miR-103b, hsa-miR-3648, hsa-miR-106b-5p, hsa-miR-6089, hsa-miR-939-3p, hsa-miR-765, hsa-miR-6829-3p, hsa-miR-374a-3p, hsa-miR-3667-5p, hsa-miR-107, hsa-miR-1537-3p, hsa-miR-6735-3p, hsa-miR-936, hsa-miR-3924, hsa-miR-26a-5p, hsa-miR-143-3p, hsa-miR-4662a-5p, hsa-miR-4797-5p, hsa-miR-6757-5p, hsa-miR-3184-5p, hsa-miR-6780a-5p, hsa-miR-887-5p, hsa-miR-8064, hsa-miR-149-5p, hsa-miR-585-5p,
hsa-miR-873-3p, hsa-miR-181d-5p, hsa-miR-548ah-5p, hsa-miR-4742-3p, hsa-miR-874-3p, hsa-miR-19b-3p, hsa-miR-483-3p, hsa-miR-7702, hsa-miR-376b-3p, hsa-miR-520g-3p, hsa-miR-4422, hsa-miR-6811-3p, hsa-miR-4768-3p, hsa-miR-4659a-3p, hsa-miR-610, hsa-miR-214-3p, hsa-miR-196b-5p, hsa-miR-1251-3p, hsa-miR-6865-3p, hsa-miR-1260b, hsa-miR-24-3p, hsa-miR-98-5p, hsa-miR-376a-3p, hsa-miR-4533, hsa-miR-17-3p,
hsa-miR-140-3p, hsa-miR-548at-3p, hsa-miR-433-3p, hsa-miR-6760-5p, hsa-miR-193b-5p, hsa-miR-1324, hsa-miR-1305, hsa-miR-548t-5p, hsa-miR-100-5p, hsa-miR-29b-1-5p, hsa-miR-6864-3p, hsa-miR-6887-3p, hsa-miR-6808-5p, hsa-miR-548ar-5p, hsa-miR-130a-3p, hsa-miR-5787, hsa-miR-8073, hsa-miR-383-3p, hsa-miR-8066, hsa-miR-1911-3p, hsa-miR-6870-5p, hsa-miR-1181, hsa-miR-532-3p, hsa-miR-371a-5p, hsa-miR-152-5p,
hsa-miR-4743-3p, hsa-miR-455-3p, hsa-miR-6875-5p, hsa-miR-5589-5p, hsa-miR-499a-5p, hsa-miR-6776-5p, hsa-miR-1227-3p, hsa-miR-4435, hsa-miR-4495, hsa-miR-5186, hsa-miR-548bb-3p, hsa-miR-190a-3p, hsa-miR-4685-3p, hsa-miR-15a-5p, hsa-miR-2117, hsa-miR-3613-3p, hsa-miR-6754-5p, hsa-miR-6787-3p, hsa-miR-221-5p, hsa-miR-4675, hsa-miR-378d, hsa-miR-365b-3p, hsa-miR-4295, hsa-miR-330-5p, hsa-miR-519b-3p,
hsa-miR-96-5p, hsa-miR-3148, hsa-miR-4659b-5p, hsa-miR-340-3p, hsa-miR-106a-5p, hsa-miR-4681, hsa-miR-3689a-3p, hsa-miR-185-3p, hsa-let-7i-5p, hsa-miR-4277, hsa-miR-4778-3p, hsa-miR-7155-3p, hsa-miR-6772-3p, hsa-miR-1976, hsa-let-7e-5p, hsa-miR-192-3p, hsa-miR-3529-3p, hsa-miR-4765, hsa-miR-4757-5p, hsa-miR-30c-1-3p, hsa-miR-5699-5p, hsa-miR-126-3p, hsa-miR-30a-5p, hsa-miR-892b, hsa-miR-345-3p,
hsa-miR-562, hsa-miR-6501-5p, hsa-miR-646, hsa-miR-877-5p, hsa-miR-3065-3p, hsa-miR-545-5p, hsa-miR-378h, hsa-miR-3689b-3p, hsa-miR-4678, hsa-miR-7849-3p, hsa-miR-9-5p, hsa-miR-4498, hsa-miR-5590-5p, hsa-miR-196a-5p, hsa-miR-4752, hsa-miR-4733-3p, hsa-miR-3658, hsa-miR-548ab, hsa-miR-548x-5p, hsa-miR-505-5p, hsa-miR-661, hsa-miR-4768-5p, hsa-miR-29b-3p, hsa-miR-4755-3p, hsa-miR-6870-3p,
hsa-miR-6715b-5p, hsa-miR-510-5p, hsa-miR-548d-5p, hsa-miR-6129, hsa-miR-6880-3p, hsa-miR-4269, hsa-miR-764, hsa-miR-4771, hsa-miR-744-5p, hsa-let-7c-5p, hsa-miR-4724-3p, hsa-miR-615-3p, hsa-miR-4310, hsa-miR-3672, hsa-miR-539-5p, hsa-miR-2861, hsa-miR-155-5p, hsa-miR-425-5p, hsa-miR-1255b-2-3p, hsa-miR-4293, hsa-miR-802, hsa-miR-7113-3p, hsa-miR-130b-3p, hsa-miR-4445-3p, hsa-miR-548al,
hsa-miR-204-5p, hsa-miR-30c-2-3p, hsa-miR-4454, hsa-miR-6744-3p, hsa-miR-26a-1-3p, hsa-miR-5000-5p, hsa-miR-6851-5p, hsa-miR-635, hsa-miR-498-5p, hsa-miR-3686, hsa-miR-548aw, hsa-miR-93-3p, hsa-miR-372-5p, hsa-miR-8052, hsa-miR-4763-3p, hsa-miR-6831-5p, hsa-miR-4638-5p, hsa-miR-7-2-3p, hsa-miR-26b-3p, hsa-miR-4758-3p, hsa-miR-944, hsa-miR-7515, hsa-miR-133b, hsa-miR-198, hsa-miR-378f,
hsa-miR-378b, hsa-miR-15b-5p, hsa-miR-4510, hsa-miR-1250-3p, hsa-miR-6770-3p, hsa-miR-940, hsa-miR-6078, hsa-miR-7845-5p, hsa-miR-6765-3p, hsa-miR-6499-3p, hsa-miR-18a-3p, hsa-miR-548g-5p, hsa-miR-422a, hsa-miR-4297, hsa-miR-6802-3p, hsa-miR-1229-3p, hsa-miR-1288-5p, hsa-miR-520a-3p, hsa-miR-4726-3p, hsa-miR-548au-3p, hsa-miR-6741-3p, hsa-miR-520c-3p, hsa-miR-200b-3p, hsa-miR-127-5p, hsa-miR-4467,
hsa-miR-1253, hsa-miR-630, hsa-miR-4701-5p, hsa-miR-512-5p, hsa-miR-4455, hsa-miR-876-3p, hsa-miR-302d-3p, hsa-miR-3688-5p, hsa-miR-663b, hsa-miR-454-3p, hsa-miR-582-5p, hsa-miR-6835-3p, hsa-miR-372-3p, hsa-miR-211-5p, hsa-miR-580-3p, hsa-miR-224-3p, hsa-miR-6133, hsa-miR-548bb-5p, hsa-miR-16-5p, hsa-miR-4512, hsa-miR-10b-5p, hsa-miR-675-5p, hsa-miR-365a-5p, hsa-miR-6825-5p, hsa-miR-556-5p,
hsa-miR-24-2-5p, hsa-miR-409-3p, hsa-miR-3166, hsa-miR-1199-3p, hsa-miR-18a-5p, hsa-miR-6758-3p, hsa-miR-6507-5p, hsa-miR-1292-5p, hsa-miR-151a-3p, hsa-miR-194-5p, hsa-miR-1307-3p, hsa-miR-4264, hsa-miR-494-3p, hsa-miR-5698, hsa-miR-607, hsa-miR-619-5p, hsa-miR-7110-3p, hsa-miR-570-3p, hsa-miR-32-5p, hsa-miR-1915-3p, hsa-miR-378c, hsa-miR-6770-5p, hsa-miR-3163, hsa-miR-7157-5p, hsa-miR-125b-5p,
hsa-miR-342-3p, hsa-miR-205-5p, hsa-miR-5088-3p, hsa-miR-6862-5p, hsa-miR-4257, hsa-miR-4485-5p, hsa-miR-496, hsa-miR-4502, hsa-miR-519a-3p, hsa-miR-4776-3p, hsa-miR-211-3p, hsa-miR-7114-5p, hsa-miR-3657, hsa-miR-493-3p, hsa-miR-365a-3p, hsa-miR-122-5p, hsa-miR-181c-5p, hsa-miR-182-3p, hsa-miR-4279, hsa-miR-5092, hsa-miR-4796-3p, hsa-miR-6086, hsa-miR-559, hsa-miR-548ad-5p, hsa-miR-301b-3p,
hsa-miR-7153-3p, hsa-miR-19a-3p, hsa-let-7b-5p, hsa-miR-759, hsa-miR-3180-3p, hsa-miR-99b-5p, hsa-miR-200c-3p, hsa-miR-425-3p, hsa-miR-337-3p, hsa-miR-4291, hsa-miR-6134, hsa-miR-4745-3p, hsa-miR-5195-3p, hsa-miR-27b-3p, hsa-miR-3199, hsa-miR-508-5p, hsa-miR-30c-5p, hsa-miR-6821-3p, hsa-miR-6832-3p, hsa-miR-4666a-5p, hsa-miR-20a-5p, hsa-miR-6816-5p, hsa-miR-5701, hsa-miR-6768-3p, hsa-miR-4632-3p,
hsa-miR-129-5p, hsa-miR-548c-5p, hsa-miR-548h-3p, hsa-miR-34c-3p, hsa-miR-1257, hsa-miR-29c-3p, hsa-miR-5189-5p, hsa-miR-4500, hsa-miR-192-5p, hsa-miR-4287, hsa-miR-34a-5p, hsa-miR-4471, hsa-miR-302a-3p, hsa-miR-3976, hsa-miR-548av-5p, hsa-miR-125a-5p, hsa-miR-6734-5p, hsa-miR-3619-5p, hsa-miR-449c-5p, hsa-miR-4270, hsa-miR-6739-5p, hsa-miR-548aj-5p, hsa-miR-5682, hsa-miR-4303, hsa-miR-6809-3p,
hsa-miR-197-3p, hsa-miR-6833-5p, hsa-miR-4742-5p, hsa-miR-942-5p, hsa-miR-548d-3p, hsa-miR-4492, hsa-miR-4747-3p, hsa-miR-7109-5p, hsa-miR-4273, hsa-miR-27a-5p, hsa-miR-3126-5p, hsa-miR-1468-3p, hsa-miR-22-3p, hsa-miR-654-3p, hsa-miR-3178, hsa-miR-495-3p, hsa-miR-421, hsa-miR-184, hsa-miR-3934-5p, hsa-miR-221-3p, hsa-miR-548h-5p, hsa-miR-223-3p, hsa-miR-670-5p, hsa-miR-432-3p, hsa-miR-5001-5p,
hsa-miR-6749-3p, hsa-miR-150-5p, hsa-miR-6165, hsa-miR-3200-3p, hsa-miR-6733-5p, hsa-miR-5006-3p, hsa-miR-134-3p, hsa-miR-3679-3p, hsa-miR-4723-5p, hsa-miR-3153, hsa-miR-4775, hsa-miR-633, hsa-miR-3689d, hsa-miR-5692c, hsa-miR-4252, hsa-miR-4652-3p, hsa-miR-4716-3p, hsa-miR-4722-3p, hsa-miR-3925-3p, hsa-miR-6836-3p, hsa-miR-376c-3p, hsa-let-7g-5p, hsa-miR-1264, hsa-miR-4524b-3p, hsa-miR-4423-5p,
hsa-miR-302a-5p, hsa-miR-218-2-3p, hsa-miR-609, hsa-miR-4773, hsa-miR-6741-5p, hsa-miR-1538, hsa-miR-4499, hsa-miR-4326, hsa-miR-6073, hsa-miR-103a-3p, hsa-miR-586, hsa-miR-623, hsa-miR-6783-5p, hsa-miR-6888-3p, hsa-miR-129-2-3p, hsa-miR-5589-3p, hsa-miR-377-5p, hsa-miR-4282, hsa-miR-6131, hsa-miR-6840-3p, hsa-miR-1914-3p, hsa-miR-6794-5p, hsa-miR-181b-5p, hsa-miR-410-3p, hsa-miR-1304-3p,
hsa-miR-520b-3p, hsa-miR-4494, hsa-miR-3714, hsa-miR-625-3p, hsa-miR-767-5p, hsa-miR-651-3p, hsa-miR-542-3p, hsa-miR-3689c, hsa-miR-320d, hsa-miR-4669, hsa-miR-21-3p, hsa-miR-548m, hsa-miR-548ap-5p, hsa-miR-6776-3p, hsa-miR-188-5p, hsa-miR-3677-5p, hsa-miR-503-5p, hsa-miR-1909-3p, hsa-miR-6843-3p, hsa-miR-3192-5p, hsa-miR-1234-3p, hsa-miR-128-3p, hsa-miR-590-3p, hsa-miR-1469, hsa-miR-222-3p,
hsa-miR-4524b-5p, hsa-miR-4695-3p, hsa-miR-208a-3p, hsa-miR-4722-5p, hsa-miR-6800-3p, hsa-miR-8054, hsa-miR-761, hsa-miR-655-5p, hsa-miR-8059, hsa-miR-4429, hsa-miR-29a-3p, hsa-miR-548as-5p, hsa-miR-4715-3p, hsa-miR-548o-5p, hsa-miR-548az-5p, hsa-miR-136-5p, hsa-miR-8067, hsa-miR-4458, hsa-miR-124-3p, hsa-miR-644a, hsa-miR-616-5p, hsa-miR-183-5p, hsa-miR-6508-5p, hsa-miR-548ac, hsa-miR-5581-3p,
hsa-miR-676-5p, hsa-miR-6838-5p, hsa-miR-4537, hsa-miR-26b-5p, hsa-miR-708-5p, hsa-miR-335-5p, hsa-miR-548ay-5p, hsa-miR-526b-3p, hsa-miR-124-5p, hsa-miR-6720-5p, hsa-miR-6845-3p, hsa-miR-7977, hsa-miR-520e-3p, hsa-miR-4701-3p, hsa-miR-4764-5p, hsa-miR-660-3p, hsa-miR-6512-5p, hsa-miR-548n, hsa-miR-4757-3p, hsa-miR-597-3p, hsa-miR-518c-5p, hsa-miR-567, hsa-miR-144-3p, hsa-miR-6513-5p, hsa-miR-561-5p,
hsa-miR-378e, hsa-miR-6878-3p, hsa-miR-6767-3p, hsa-miR-193b-3p, hsa-miR-3927-3p, hsa-miR-548aq-5p, hsa-miR-4749-3p, hsa-miR-375-3p, hsa-miR-6781-5p, hsa-miR-326, hsa-miR-151a-5p, hsa-miR-4516, hsa-miR-200a-3p, hsa-miR-548c-3p, hsa-miR-4453, hsa-miR-520d-3p, hsa-miR-3196, hsa-miR-3908, hsa-miR-769-5p, hsa-miR-4781-3p, hsa-miR-6772-5p, hsa-miR-6764-5p, hsa-miR-1248, hsa-miR-411-5p, hsa-miR-7851-3p,
hsa-miR-922, hsa-miR-20b-5p, hsa-miR-33b-5p, hsa-miR-16-1-3p, hsa-miR-512-3p, hsa-miR-4797-3p, hsa-miR-4698, hsa-let-7a-5p, hsa-miR-5693, hsa-miR-17-5p, hsa-miR-6789-3p, hsa-miR-222-5p, hsa-miR-6873-3p, hsa-miR-181a-5p, hsa-miR-548ax, hsa-miR-6077, hsa-miR-762, hsa-miR-4713-5p, hsa-miR-6827-3p, hsa-miR-6778-3p, hsa-miR-93-5p, hsa-miR-6722-3p, hsa-miR-6779-5p, hsa-miR-410-5p, hsa-miR-297,
hsa-miR-6837-5p, hsa-miR-4720-3p, hsa-miR-6079, hsa-miR-6514-5p, hsa-miR-744-3p, hsa-miR-302e, hsa-miR-3127-5p, hsa-miR-92a-3p, hsa-miR-3180, hsa-miR-4685-5p, hsa-miR-4708-5p, hsa-miR-4438, hsa-miR-6504-3p, hsa-miR-27a-3p, hsa-miR-6499-5p, hsa-miR-23b-3p, hsa-miR-301a-3p, hsa-miR-4687-3p, hsa-miR-6512-3p, hsa-miR-7158-5p, hsa-miR-4638-3p, hsa-miR-3913-5p, hsa-miR-766-3p, hsa-miR-4712-3p, hsa-miR-3650,
hsa-miR-6773-5p, hsa-miR-6883-5p, hsa-miR-891a-3p, hsa-miR-4668-5p, hsa-miR-5688, hsa-miR-6799-5p, hsa-miR-373-3p, hsa-miR-6736-5p, hsa-miR-658, hsa-miR-218-5p, hsa-miR-4448, hsa-miR-203a-3p, hsa-miR-6873-5p, hsa-miR-4441, hsa-miR-6762-3p, hsa-miR-3161, hsa-miR-137-3p, hsa-miR-3609, hsa-miR-4289, hsa-miR-519c-3p, hsa-miR-423-5p, hsa-miR-6868-5p, hsa-miR-4689, hsa-miR-25-3p, hsa-miR-323a-3p,
hsa-miR-548ae-5p, hsa-miR-99a-5p, hsa-miR-212-5p, hsa-miR-199a-3p, hsa-miR-6751-3p, hsa-miR-30d-5p, hsa-miR-4755-5p, hsa-miR-145-5p, hsa-miR-4716-5p, hsa-miR-424-5p, hsa-miR-520g-5p, hsa-miR-548w, hsa-miR-3692-3p, hsa-miR-1276, hsa-miR-548y, hsa-miR-4538, hsa-miR-451a, hsa-miR-3674, hsa-miR-877-3p, hsa-miR-6820-5p, hsa-miR-532-5p, hsa-miR-5692a, hsa-miR-1323, hsa-miR-6724-5p, hsa-miR-548ay-3p,
hsa-miR-6824-3p, hsa-miR-320a-3p, hsa-miR-4452, hsa-miR-141-3p, hsa-miR-185-5p, hsa-miR-4804-3p, hsa-miR-548k, hsa-miR-548z, hsa-miR-92b-3p, hsa-miR-3622b-3p, hsa-miR-6506-5p, hsa-miR-548j-5p, hsa-miR-490-3p, hsa-miR-1-3p, hsa-miR-144-5p, hsa-miR-3122, hsa-miR-6866-3p, hsa-miR-34b-5p, hsa-miR-1-5p, hsa-miR-101-3p, hsa-miR-339-3p, hsa-miR-6738-5p, hsa-miR-3666, hsa-miR-4694-3p, hsa-miR-199b-3p,
hsa-miR-4285, hsa-miR-4319, hsa-miR-4659b-3p, hsa-miR-6130, hsa-miR-196a-3p, hsa-miR-30b-3p, hsa-miR-1273h-3p, hsa-miR-380-5p, hsa-miR-3065-5p, hsa-miR-483-5p, hsa-miR-31-5p, hsa-miR-3129-5p, hsa-miR-548au-5p, hsa-miR-6830-5p, hsa-miR-362-3p, hsa-miR-6785-5p, hsa-miR-6764-3p, hsa-miR-4524a-5p, hsa-miR-4659a-5p, hsa-miR-8080, hsa-miR-148a-3p, hsa-miR-206, hsa-miR-186-3p, hsa-miR-548a-5p, hsa-miR-4253,
hsa-miR-6788-5p, hsa-miR-4302, hsa-miR-548s, hsa-miR-548i, hsa-miR-6727-3p, hsa-miR-182-5p, hsa-miR-142-3p, hsa-miR-4311, hsa-miR-599, hsa-miR-25-5p, hsa-miR-5585-5p, hsa-miR-202-3p, hsa-miR-3187-5p, hsa-miR-6774-5p, hsa-miR-450a-1-3p, hsa-miR-3622a-5p, hsa-miR-4740-3p, hsa-miR-520f-3p, hsa-miR-6833-3p, hsa-miR-1262, hsa-miR-4268, hsa-miR-6849-3p, hsa-let-7d-5p, hsa-miR-505-3p, hsa-miR-497-3p,
hsa-miR-23a-3p, hsa-miR-7113-5p, hsa-miR-500b-3p, hsa-miR-7-1-3p, hsa-miR-3150b-3p, hsa-miR-5089-5p, hsa-miR-885-5p, hsa-miR-153-3p, hsa-miR-520h, hsa-miR-5692b, hsa-miR-3136-3p, hsa-miR-5681b, hsa-miR-3191-5p, hsa-miR-449b-5p, hsa-miR-4275, hsa-miR-1908-3p, hsa-miR-449a, hsa-miR-5011-5p, hsa-miR-4731-5p, hsa-miR-6740-3p, hsa-miR-484, hsa-miR-6813-3p, hsa-miR-3188, hsa-miR-6878-5p, hsa-miR-139-5p,
hsa-miR-6791-3p, hsa-miR-5196-5p, hsa-miR-3978, hsa-miR-612, hsa-miR-3688-3p, hsa-miR-302b-3p, hsa-miR-4747-5p, hsa-let-7f-5p, hsa-miR-636, hsa-miR-3622a-3p, hsa-miR-548q, hsa-miR-195-5p, hsa-miR-186-5p, hsa-miR-7856-5p, hsa-miR-6747-3p, hsa-miR-138-2-3p, hsa-miR-4506, hsa-miR-320c, hsa-miR-7150, hsa-miR-6798-5p, hsa-miR-4284, hsa-miR-28-3p, hsa-miR-3663-5p, hsa-miR-4466, hsa-miR-148b-5p,
hsa-miR-4772-3p, hsa-miR-548f-5p, hsa-miR-4728-5p, hsa-miR-371b-3p, hsa-miR-5581-5p, hsa-miR-596, hsa-miR-6867-5p, hsa-miR-4640-3p, hsa-miR-4667-3p, hsa-miR-1252-5p, hsa-miR-7843-3p, hsa-miR-6503-3p, hsa-miR-374b-5p, hsa-miR-320b, hsa-miR-548o-3p, hsa-miR-34b-3p, hsa-miR-412-3p, hsa-miR-4446-3p, hsa-miR-548ao-5p, hsa-miR-302c-3p, hsa-miR-760, hsa-miR-4736, hsa-miR-105-5p, hsa-miR-3680-3p, hsa-miR-6807-5p,
hsa-miR-1343-3p, hsa-miR-7108-3p, hsa-miR-548b-5p, hsa-miR-3152-3p, hsa-miR-5194, hsa-miR-223-5p, hsa-miR-340-5p, hsa-miR-4668-3p, hsa-miR-4633-5p, hsa-miR-382-3p, hsa-miR-518a-5p, hsa-miR-329-3p, hsa-miR-4684-5p, hsa-miR-605-3p, hsa-miR-5680, hsa-miR-8065, hsa-miR-149-3p, hsa-miR-588, hsa-miR-138-5p, hsa-miR-6872-3p, hsa-miR-34a-3p, hsa-miR-503-3p, hsa-miR-511-3p, hsa-miR-6736-3p, hsa-miR-583,
hsa-miR-6127, hsa-miR-429, hsa-miR-1284, hsa-miR-552-5p, hsa-miR-6856-3p, hsa-miR-5582-3p, hsa-miR-1199-5p, hsa-miR-190b-5p, hsa-let-7c-3p, hsa-miR-448, hsa-miR-618, hsa-miR-504-3p, hsa-miR-3184-3p, hsa-miR-497-5p, hsa-miR-373-5p, hsa-miR-4504, hsa-miR-21-5p, hsa-miR-215-5p, hsa-miR-6771-3p, hsa-miR-6790-3p, hsa-miR-4524a-3p, hsa-miR-1306-5p, hsa-miR-4487, hsa-miR-193a-5p, hsa-miR-6877-5p,
hsa-miR-129-1-3p, hsa-miR-338-3p, hsa-miR-1273h-5p, hsa-miR-6516-5p, hsa-miR-558, hsa-miR-544a, hsa-miR-548l, hsa-miR-30b-5p, hsa-miR-6875-3p, hsa-miR-371b-5p, hsa-miR-4732-3p, hsa-miR-2116-3p, hsa-miR-3665, hsa-miR-4650-3p, hsa-miR-6817-3p, hsa-miR-365b-5p, hsa-miR-378a-3p, hsa-miR-1285-3p, hsa-miR-193a-3p, hsa-miR-3177-3p
